GO term: neuronal ion channel clustering
Species: Homo sapiens
Database: Gene Ontology annotations
Description: The process in which voltage-gated ion channels become localized to distinct subcellular domains in the neuron. Specific targeting, clustering, and maintenance of these channels in their respective domains are essential to achieve high conduction velocities of action potential propagation.
Identifier: GO:0045161
Parent terms: is a membrane organization; part of neuron maturation
Child terms with annotated genes: clustering of voltage-gated sodium channels (6); clustering of voltage-gated potassium channels (5); clustering of voltage-gated calcium channels (1)
Aspect: biological process
Evidence codes: NAS non-traceable author statement; TAS traceable author statement

Genes annotated directly (2):
- MTCH1 (mitochondrial carrier 1): involved in, NAS PMID:10551805
- PICK1 (protein interacting with PRKCA 1): involved in, TAS PMID:11343649

Further genes annotated to more specific terms (12):
AGRN, CNTN2, CNTNAP2, DLG2, KCNB1, KCNIP2, LRRC7, MYOC, NDRG4, NRCAM, SCLT1, SPTBN4
